Gene list: Overexertion_Leukocyte_GSE3606
Species: Homo sapiens
Database: Harmonizome dataset GEO Signatures of Differentially Expressed Genes for Diseases
Study: GSE3606
Link: http://www.ncbi.nlm.nih.gov/geo/query/acc.cgi?acc=GSE3606
Set type: disease perturbation
Association: gene-disease associations by differential expression of gene following disease perturbation
Measurement: gene expression by microarray

Increased expression (300):
MBD4, ANXA1, SF3B1, AMD1, AFTPH, USP9X, EZH1, KPNB1, PTGES3, HIPK1, ILRUN, GOLGB1, MKNK2, IRAG2, FKBP4, RAB35, GDAP2, XKR8, WASF2, DIAPH1, CSNK1D, RBM39, MORC3, CPSF7, GLA,
SON, ELF4, FAM131A, SMG7, SH3BP2, CREBBP, MINDY1, HSP90AA1, P3H1, RHOB, TDP2, AHSA1, SHOC2, DEF8, CHMP1B, MARCHF7, HSPH1, GABARAPL2, SNAP29, MARS1, CHMP2A, ARIH1, KDM5B, PHIP, ARHGEF7,
CHST15, PSTPIP1, UBE2D3, AGPAT1, YPEL5, VEZF1, PHF21A, SPTLC2, WDR59, ZMPSTE24, SLC18A2, PPP2R2A, SLC38A2, MOSPD3, FXR1, ATP6V0B, MRPS6, CHORDC1, HECA, TOR1A, TAGLN2, PTENP1, ARNT, AHCTF1, RAF1,
BLTP2, ZNF281, SRGAP2, USP8, STAG2, TMEM43, RAPGEF1, BRD4, LOC440434, MARK3, MED25, IVNS1ABP, THBD, NEK7, SEC11A, EFEMP2, CLPTM1, MAVS, HOMER3, HSBP1, CC2D2B, PRPF6, ARHGEF2, TAB2, ANGPT1,
PCYT1A, RBPJ, HSP90AB1, IL1RAP, PPP1R12A, CTDSP2, CRKL, CDK13, FNBP1, FGL2, IL1R1, RARA, DDIT3, HSPA4, VEGFA, MMADHC, KLF6, DYNLT1, PANK2, CCNG2, PCLO, HIF1A, CD55, CSTA, WWC3,
TMEM33, DNAJB4, TNFRSF10B, HSPD1, IFNA7, RNF114, STAU1, CDH10, TIMP2, BICD2, DHX9, USP15, COL17A1, PPP3CA, DYM, SF3A1, BCORL1, SCAP, APLP2, RUBCNL, DNAJB1, DNAJA1, WIPF1, RAB11FIP1, NXF1,
RPL22L1, ATG9A, NBPF14, CCNL1, PARP8, YY1AP1, MOB1A, NDEL1, CSNK1A1, ZNF638, RYBP, PRUNE1, MBNL2, PANK4, TRIP12, PGGHG, INHBA, GABARAPL1, PBXIP1, IER2, NIPBL, CCT5, MED12, TPD52L2, PPID,
ARRB1, NPEPPS, PPM1D, TMEM248, BCLAF1, ZNF148, ABHD2, PPM1A, KLHL24, FRAT2, ANKRD6, CELF1, HMGCR, KIAA0232, AP2B1, RABGAP1L, WBP1L, MFAP1, MORF4L2, KRT36, RMND5A, KAT2B, STIP1, PRKACA, VAPA,
CYRIA, LOC100420758, LYST, IGF1R, PTPRE, ZNF230, RAB1A, TMBIM1, NUP58, NIT1, MBP, IQSEC1, DDX3Y, LPGAT1, REST, SPTLC1, CRK, PTGS2, WDR47, POLR2J, SELPLG, ATP6V1B2, ANO10, WDR45, ANKS1A,
ELF1, UTP11, GAB2, DNAH7, CAMKV, BIRC2, ANKRD40CL, DCTN4, FASTKD5, AGAP2, RAB22A, DAG1, ADRA2A, MINDY2, NBR1, TM9SF2, PRL, TMBIM6, SUMO4, PJA2, WNK1, HSPA8, GATAD2A, CERT1, HEXIM1,
TMEM140, TREM1, RNF111, GLTP, CLIC1, VPS8, CACFD1, RAC1, MEFV, PFKFB3, NSFL1C, TOP1, TXNRD2, NDUFB3, NCOA3, GMCL1, USP4, LGI3, TMED5, SH3GL1, PQBP1, ELF2, CDC42EP2, ITGA5, GAK,
MAP2K4, MAP7D1, RHOH, KAT6A, SP3, CAPZA2, CARHSP1, ITPKC, RBM22, CHRNA2, BATF3, TNFAIP1, SETD1B, SLC35A5, RALBP1, LILRB2, HDC, NFE2, STRN, ZNF676, SUPT4H1, UIMC1, PRR14, SNX27, PRDM10

Decreased expression (300):
CLPX, UBE2D2, TRIT1, GOLGA4, MYO18A, UVRAG, NAA35, GOLGA5, UTP14C, TPI1, NUDT3, SFPQ, ITGAL, ORMDL2, SLC4A1AP, DNAJC8, NDUFS4, PSMD7, PARP6, PDE6D, RIOK3, YLPM1, ERGIC3, EAPP, EDEM1,
CCNH, GSTP1, ASH2L, SURF1, BSDC1, OPA1, NAA60, POU2F2, RMC1, PSMA3, IGSF1, PEX19, CUEDC2, GOLGA1, CNOT7, PDE12, PLEKHM2, DHX29, GNPDA1, CASP6, TBCB, MRPL23, NUP153, DDX42, CD40,
ARFGAP2, SRP9, HMG20A, SNW1, SMARCA4, CCDC90B, EXOC1, POP4, COX7B, TMEM87A, SKIC8, MRPL11, ADSS2, THAP1, XRCC5, PLAA, IFT38, RBMX2, TRAPPC2L, ATIC, SNRPB, HNRNPK, N4BP3, CIRBP, GGA1,
TCTN3, SPAG7, PPAT, UBE2E1, TAF9, SF3B3, KCTD5, BABAM2, CSNK2B, TNIP2, NUTF2, TP53, GARS1, SCFD1, RCN1, STRN4, IARS2, TOP2B, CNOT1, STUB1, PMS2P1, LIPC, DOK2, NDUFB8, SRSF9,
UBXN1, DNAJA3, AKAP8, PPP2R1A, ATP5F1C, CNPY2, SNU13, RNASEH1, FNTA, ELOA, SNRNP40, ECD, CTCF, PDHB, COX8A, ADO, ANGPTL2, BCL2L13, CAMK1, TXN2, QRICH1, KEAP1, HIGD2A, WASHC5, PCSK5,
TTF1, ATPAF2, ERLIN2, PSMD12, MAK16, FRYL, BANF1, METTL13, GOSR2, ANKMY2, ZSWIM4, GMDS, AAGAB, ZNF226, SLC12A2, SEC22A, MLH1, PYROXD1, RPL26L1, PSME3IP1, PSMD1, PFKP, CTBP1, PCK2, EIF3B,
PHKG2, EEF1E1, SIRT3, MCM2, SAE1, CRYBG3, TXNL1, COXFA4, NPLOC4, KRIT1, AQP2, SNRPG, PDCD2, RBBP6, CHUK, RAB11FIP2, MTF2, ATP5MC1, VDAC2, SNRPE, BRD9, COPS8, GPATCH1, STAM, CCT7,
PASK, TERF2IP, NDUFS2, BRD7, PIGL, RNF126, TMEM106B, ZSCAN4, SEC23B, BTG3, POLR1C, ATG13, RCN2, ALG8, FLNA, EWSR1, CCDC59, PHKB, DIS3, SYNRG, PRDM4, ATP8A2, PRPS2, LDHA, AMZ2,
HDGFL3, NGLY1, EIF4ENIF1, TMEM163, DCTN6, ATXN10, RAB28, GANAB, ZC3H7A, MNT, ZNF254, ABCA11P, OXA1L, RFX5, UFD1, NOLC1, ADAP2, ERCC5, MEPCE, UQCRQ, MAFF, LSM3, VPS52, CLEC16A, HAUS7,
ATG5, SSB, FAAP100, CD200, TMEM9B, FNBP1L, ATP5PD, PLEKHJ1, NNT, RNF139, SLC29A3, FDPS, NDUFB2, DBI, MIOS, FAM114A1, TIAM1, ARIH2, CRBN, NDC80, TIMM8B, ALKBH1, ABCB7, SYNJ2BP, WDR82,
UNC50, CES2, MRPS31, NTAN1, CYB561D2, ZNF528, PCMTD2, SECISBP2, RBM42, TAF11, PUM1, GATAD1, UTY, CUZD1, BBS1, COPZ1, ATP5PB, GET3, ZFP37, EBAG9, TBC1D9B, RNF14, MCUB, C5orf22, NRBP1,
ACTR10, IL38, TOMM40, CSK, ESD, VAMP5, ZNF318, ACP2, MSMO1, ATP5ME, TSR1, COMMD4, AP5M1, COX7A2, PSMB5, ZNF274, NDUFAF4, FARS2, DCTN3, EIF2B2, NOP14, ARL6IP4, NDUFB1, EP400, BUD23
